# immune response

Organism: Danio rerio
Source: ZFIN single-gene phenotypes, by affected structure or process
Aspect: biological process

Any immune system process that functions in the calibrated response of an organism to a potential internal or invasive threat.

Genes whose perturbation gives this phenotype (31):
- unm_t31139: (quality) unm_t31139<t31139> (TU) ZDB-PUB-060606-1
- unm_t31050: (quality) unm_t31050<t31050> (TU) ZDB-PUB-060606-1
- unm_t31047: (quality) unm_t31047<t31047> (TU) ZDB-PUB-060606-1
- unm_t31140: (quality) unm_t31140<t31140> (TU) ZDB-PUB-060606-1
- unm_t31106: (quality) unm_t31106<t31106> (TU) ZDB-PUB-060606-1
- unm_t31051: (quality) unm_t31051<t31051> (TU) ZDB-PUB-060606-1
- unm_t31105: (quality) unm_t31105<t31105> (TU) ZDB-PUB-060606-1
- unm_t30800: (quality) unm_t30800<t30800> (TU) ZDB-PUB-060606-1
- unm_t30815: (quality) unm_t30815<t30815> (TU) ZDB-PUB-060606-1
- wdr1 (WD repeat domain 1): (quality) wdr1<t31103> (TU) ZDB-PUB-060606-1
- unm_t31138: (quality) unm_t31138<t31138> (TU) ZDB-PUB-060606-1
- unm_t30907: (quality) unm_t30907<t30907> (TU) ZDB-PUB-060606-1
- unm_t31104: (quality) unm_t31104<t31104> (TU) ZDB-PUB-060606-1
- unm_t30984: (quality) unm_t30984<t30984> (TU) ZDB-PUB-060606-1
- unm_t30982: (quality) unm_t30982<t30982> (TU) ZDB-PUB-060606-1
- unm_t30985: (quality) unm_t30985<t30985> (TU) ZDB-PUB-060606-1
- unm_t30906: (quality) unm_t30906<t30906> (TU) ZDB-PUB-060606-1
- prkdc (protein kinase, DNA-activated, catalytic subunit): (decreased process quality) prkdc<yu27/yu27> (AB) ZDB-PUB-160828-5
- unm_t30983: (quality) unm_t30983<t30983> (TU) ZDB-PUB-060606-1
- unm_t30851: (quality) unm_t30851<t30851> (TU) ZDB-PUB-060606-1
- naca (nascent polypeptide associated complex subunit alpha): (quality) naca<t30953> (TU) ZDB-PUB-060606-1
- unm_t31049: (quality) unm_t31049<t31049> (TU) ZDB-PUB-060606-1
- unm_t30986: (quality) unm_t30986<t30986> (TU) ZDB-PUB-060606-1
- unm_t31141: (quality) unm_t31141<t31141> (TU) ZDB-PUB-060606-1
- unm_t30848: (quality) unm_t30848<t30848> (TU) ZDB-PUB-060606-1
- unm_t31102: (quality) unm_t31102<t31102> (TU) ZDB-PUB-060606-1
- unm_t31048: (quality) unm_t31048<t31048> (TU) ZDB-PUB-060606-1
- mpx (myeloid-specific peroxidase): (quality) mpx<t30963> (TU) ZDB-PUB-060606-1
- unm_t31046: (quality) unm_t31046<t31046> (TU) ZDB-PUB-060606-1
- unm_t30965: (quality) unm_t30965<t30965> (TU) ZDB-PUB-060606-1
- unm_t31107: (quality) unm_t31107<t31107> (TU) ZDB-PUB-060606-1

Further genes annotated to more specific terms (4):
- rag1 (recombination activating 1)
- cxcr3.2 (C-X-C motif chemokine receptor 3, tandem duplicate 2)
- fpr1 (formyl peptide receptor 1)
- stat3 (signal transducer and activator of transcription 3 (acute-phase response factor))

Identifier: GO:0006955
Parent terms: is a immune system process; is a response to stimulus
Child terms with annotated genes: cell activation involved in immune response (2); inflammatory response to antigenic stimulus (1); innate immune response (1)
